Lung_Mikkonen10_416genes
Homo sapiens, GeneSigDB

Table S7a: Up-regulated genes in A549 cells treated with 1 ?M Dex or vehicle for 24h.  The list shows genes that changed >3.0-fold (p<0.05).

Tissue: Lung
Study organism: Human
Platform: Agilent_HumanGenome
Source paper: PMID 20035825, TableS7a1

Genes (325):
ABCC8, ABHD2, ABLIM2, ABLIM3, ABTB3, AC007182.1, AC104650.1, AC110814.1, ACSL1, ADGRF4, ADGRG2, ADGRL1, ADRA1B, AGFG2, AHNAK, AHNAK2, AICDA, AKAP12, AKAP13, ALKBH7, ALOX5AP, ALPP, AMER2, ANGPTL4, ANKRD1,
ANKRD29, ANPEP, ANXA2, ANXA8L1, AOX1, APOL1, APOL2, APOL4, ARHGEF37, ASAH1, ATOH8, ATP10A, ATP1A4, ATP2A2, ATP6V0E1, B2M, B4GALT1, BAIAP2, BCL6, BCO2, BEST2, BIRC3, BNC2, BTG1, C1orf116,
C1R, C1RL, C3, CALD1, CALM1, CAPN2, CAPN8, CAPS, CAV1, CAVIN2, CCDC9B, CCN4, CD38, CD59, CDC42EP3, CDH1, CDH16, CDK5RAP3, CDKN1C, CEBPB, CEP70, CES4A, CIART, CIDEC, CIDECP1,
CILP, CILP2, CITED2, CLDN7, CNGB1, COBLL1, CORO2A, CPB2, CPM, CRTAC1, CRYAB, CXXC5, CYB5R3, CYP3A4, CYP3A5, CYP3A7, DDIT4, DIPK2B, DKK3, DKKL1, DMRTC1, DNAH5, DNAJC15, DNER, DOCK4,
DSEL, DSP, DUSP1, ECH1, EDN3, EEA1, EFCAB12, EMP1, EMP2, ENOX1, EPB41L4A, EPB41L4B, ERGIC1, ERRFI1, ETNK2, FAM151A, FAM43A, FARP1, FAXDC2, FBXL16, FGA, FGD4, FKBP5, FOLH1, FRAT2,
FRMD3, FRMD6, FRZB, G0S2, GALNT18, GGT5, GLUL, GMPR, GRAMD4, GYPC, HAO1, HES2, HGD, HIPK2, HMGCR, HOMER2, HP, HPCAL1, HPD, HPGD, HRK, HSD11B2, IFIT1, IGFBP1, IGSF23,
IQGAP1, ITGB4, KANK2, KCNB1, KDF1, KIF13B, KIF3B, KITLG, KLF6, KLF9, KLHL29, KNG1, KRT18, KRT6C, KRT8, LAMA3, LCE3D, LCN2, LDHD, LEFTY1, LIFR, LPAL2, MAN1C1, MAOA, MAOB,
MARVELD1, MDH2, MICAL2, MLLT1, MMP19, MMP28, MSMO1, MT1A, MT1B, MT1E, MT1F, MT1G, MT1H, MT1X, MT2A, MTSS1, MUC1, MUC3A, MUCL3, MYPN, NDRG1, NEBL, NEXN, NEXN-AS1, NFE2L1,
NFKBIA, NNMT, NOTCH2NLA, NPNT, NR1H4, NR1I3, NUDT10, OCA2, OTULINL, PCSK6, PDE4DIP, PDK4, PDZK1, PDZK1IP1, PER1, PGC, PHLDB2, PIM3, PKD2L1, PKP2, PLA2G10, PLA2G3, PLAAT2, PLAGL2, PLEKHA7,
PNMT, POU5F1, POU5F1P4, PPL, PPP1R14C, PRG4, PRKAG2, PRKCD, PRODH, PRR15, PRR15L, PSCA, PSORS1C2, PTGDS, PTGER2, PTGER4, PTPRN2, PXN, PYGB, RASAL3, RASGRP2, RASSF4, RASSF9, RBMS3, REEP1,
RGS2, RHCG, RHOBTB2, RNF130, RRAD, S100P, SAA1, SAA2, SCNN1A, SDHD, SDK2, SDS, SELENOP, SEMA6A, SERINC2, SERPINA3, SERPINE1, SFRP5, SFTA2, SFTPD, SGMS2, SHROOM3, SLC25A16, SLC2A5, SLC4A11,
SLC6A15, SLC7A8, SLPI, SNAI2, SOCS1, SPINK1, SPRR2D, SPX, SRCAP, SSBP2, STAC2, STARD13, STOM, SUSD3, SYBU, SYNC, TBC1D32, TBC1D8, TCAF2, TENT5B, TES, TFCP2L1, TG, THRA, TIPE3,
TMEM61, TMPRSS2, TMT1A, TNFAIP3, TNS4, TRIB1, TRIM29, TRIM31, TSC22D3, TSPAN32, TSPYL2, TTYH2, TUBA3D, TXNIP, UBL3, UNC5B, UST, VAMP8, VSTM2L, XKRX, ZBTB16, ZC3H12A, ZFP36, ZHX3, ZNF541
